FAM210B (Homo sapiens): relations recorded in curated interaction databases

FAM210B interacts with ARL2BP (BioGRID) [PMID 33961781]; ATP6V0B (IntAct/BioGRID) [PMID 32296183]; ATP6V0C (IntAct/BioGRID) [PMID 32296183]; ATP6V0D1 (IntAct/BioGRID) [PMID 28514442, 33961781]; BCL2L13 (IntAct/BioGRID) [PMID 32296183]; BET1 (IntAct/BioGRID) [PMID 32296183]; C1GALT1 (BioGRID) [PMID 32296183]; C5orf46 (IntAct/BioGRID) [PMID 32296183]; CCDC167 (IntAct/BioGRID) [PMID 32296183]; CD300C (IntAct/BioGRID) [PMID 32296183]; CD3D (BioGRID) [PMID 33961781]; CD53 (BioGRID) [PMID 33961781]; CD63 (BioGRID) [PMID 33961781]; CLDND2 (IntAct/BioGRID) [PMID 32296183]; CMTM8 (BioGRID) [PMID 33961781]; CNIH3 (IntAct/BioGRID) [PMID 32296183]; CRELD1 (BioGRID) [PMID 33961781]; CYB5B (IntAct/BioGRID) [PMID 32296183]; CYB5R3 (IntAct/BioGRID) [PMID 32296183]; CYP4F2 (IntAct/BioGRID) [PMID 32296183]; EIF2B5 (BioGRID) [PMID 33961781]; EMP3 (IntAct/BioGRID) [PMID 32296183]; FAM241A (BioGRID) [PMID 33961781]; FIS1 (IntAct/BioGRID) [PMID 32296183]; FSTL1 (BioGRID) [PMID 33961781].
FAM210B interacts with FXYD6 (BioGRID) [PMID 32296183]; GIMAP5 (IntAct/BioGRID) [PMID 32296183]; HCST (BioGRID) [PMID 33961781]; HEXB (IntAct/BioGRID) [PMID 32296183]; HMOX1 (IntAct/BioGRID) [PMID 32296183]; HMOX2 (IntAct/BioGRID) [PMID 32296183]; HTR2C (IntAct/BioGRID) [PMID 28514442, 33961781]; IER3IP1 (IntAct/BioGRID) [PMID 32296183]; IFITM3 (IntAct/BioGRID) [PMID 32296183]; LNPEP (IntAct/BioGRID) [PMID 32296183]; LPAR1 (IntAct/BioGRID) [PMID 28514442]; LPAR3 (IntAct/BioGRID) [PMID 32296183]; MFF (IntAct/BioGRID) [PMID 32296183]; MS4A13 (IntAct/BioGRID) [PMID 32296183]; NINJ2 (IntAct/BioGRID) [PMID 32296183]; NKG7 (IntAct/BioGRID) [PMID 32296183]; ORMDL2 (IntAct/BioGRID) [PMID 32296183]; OTOP3 (IntAct/BioGRID) [PMID 32296183]; PCDHA8 (BioGRID) [PMID 33961781]; PLP2 (IntAct/BioGRID) [PMID 32296183]; PLPP6 (IntAct/BioGRID) [PMID 32296183]; RAMP2 (BioGRID) [PMID 33961781]; REEP5 (IntAct/BioGRID) [PMID 28514442, 33961781]; REEP6 (BioGRID) [PMID 33961781]; RPRM (IntAct/BioGRID) [PMID 32296183].
FAM210B interacts with RTN1 (IntAct/BioGRID) [PMID 28514442, 33961781]; RTN4 (BioGRID) [PMID 26186194, 33961781]; RTP2 (IntAct/BioGRID) [PMID 32296183]; SERP1 (IntAct/BioGRID) [PMID 32296183]; SERP2 (IntAct/BioGRID) [PMID 32296183]; SLC16A13 (IntAct/BioGRID) [PMID 32296183]; SLC30A2 (BioGRID) [PMID 33961781]; SLC30A8 (IntAct/BioGRID) [PMID 32296183]; SLC35B4 (IntAct/BioGRID) [PMID 32296183]; SLC35G1 (IntAct/BioGRID) [PMID 32296183]; SMCO4 (IntAct/BioGRID) [PMID 32296183]; SMIM1 (IntAct/BioGRID) [PMID 32296183]; STK32C (IntAct/BioGRID) [PMID 32707033]; STUM (BioGRID) [PMID 33961781]; STX6 (IntAct/BioGRID) [PMID 32296183]; STX7 (IntAct/BioGRID) [PMID 32296183]; SYNJ2BP (IntAct/BioGRID) [PMID 32296183]; TF (IntAct/BioGRID) [PMID 32296183]; TFRC (IntAct/BioGRID) [PMID 32296183]; TIMM23 (IntAct/BioGRID) [PMID 32296183]; TIMM8A (BioGRID) [PMID 33961781]; TIMMDC1 (IntAct/BioGRID) [PMID 32296183]; TM4SF20 (IntAct/BioGRID) [PMID 26186194, 28514442, 33961781]; TMEM107 (IntAct/BioGRID) [PMID 32296183]; TMEM11 (IntAct/BioGRID) [PMID 32296183].
FAM210B interacts with TMEM140 (IntAct/BioGRID) [PMID 32296183]; TMEM187 (IntAct/BioGRID) [PMID 32296183]; TMEM19 (IntAct/BioGRID) [PMID 32296183]; TMIE (BioGRID) [PMID 32296183]; TSPAN1 (BioGRID) [PMID 33961781]; TSPAN10 (BioGRID) [PMID 33961781]; TSPAN15 (BioGRID) [PMID 33961781]; TSPAN17 (IntAct/BioGRID) [PMID 26186194, 28514442, 33961781]; TSPAN5 (IntAct/BioGRID) [PMID 26186194, 28514442, 33961781]; TSPAN8 (BioGRID) [PMID 33961781]; TTYH1 (BioGRID) [PMID 33961781]; UBE2J1 (IntAct/BioGRID) [PMID 32296183]; VAMP1 (IntAct/BioGRID) [PMID 32296183]; VAMP3 (IntAct/BioGRID) [PMID 32296183]; VAMP4 (IntAct/BioGRID) [PMID 32296183]; VKORC1 (IntAct/BioGRID) [PMID 32296183]; YIF1A (IntAct/BioGRID) [PMID 32296183]; ZDHHC21 (IntAct/BioGRID) [PMID 32296183].